LUTEOLIN
Homo sapiens, Harmonizome dataset DGIdb Drug Targets 2026

A 3'-hydroxyflavonoid which is thought to play an important role in the human body as an antioxidant, a free radical scavenger, an agent in the prevention of inflammation, a promoter of carbohydrate metabolism, and an immune system modulator. (Chemical Entities of Biological Interest Ontology, CHEBI_15864)

Link: https://dgidb.org/results?searchType=drug&searchTerms=LUTEOLIN
Set type: drug
Association: protein-drug associations by data aggregation and curation
Measurement: association by data aggregation

Genes (34):
CYBB, TNFRSF10B, TYR, TAS2R39, NFKB2, GPR35, RELA, TAS2R14, RAPGEF3, NFKB1, ALOX15B, GAA, WRN, BLM, SMN2, SMN1, ALOX15, RECQL, POLH, APEX1, POLB, FEN1, POLI, HPGD, POLK,
KDM4E, BAZ2B, ALDH1A1, HSD17B10, KDM4A, MAPT, CYP1A2, EHMT2, CYP3A4
